Organism: Homo sapiens
Source: Harmonizome dataset DisGeNET Gene-Phenotype Associations
Set type: phenotype
Association: gene-phenotype associations curated from genetic association studies
Measurement: genetic association by data aggregation from genome-wide association and other genetic association studies

Genes (50):
TAC1, TNF, HTR3B, EDN1, BDKRB1, GCH1, PENK, CSF2, PDYN, COMT, CRH, IL1RN, DISC1, POMC, CSF3, TRH, ALB, AQP1, HGF, HRH1, BDKRB2, NRG1, CNR1, NTSR1, PNOC,
HCRT, CACNA2D1, HOXD1, AVP, PROKR1, TRPV1, KNG1, GRIN1, AKT1, IFNA2, HTR7, OPRK1, VIP, NPR1, DRD2, TRPA1, NPPB, IL2, SLC9A1, PLCB1, ABCB1, ADM, OXT, HTR1A, NPPA

Gene list: Ache
acetylcholinesterase (Yt blood group). Acetylcholinesterase hydrolyzes the neurotransmitter, acetylcholine at neuromuscular junctions and brain cholinergic synapses, and thus terminates signal transmission. It is also found on the red blood cell membranes, where it constitutes the Yt blood group antigen. Acetylcholinesterase exists in multiple molecular forms which possess similar catalytic properties, but differ in their oligomeric assembly and mode of cell attachment to the cell surface. It is encoded by the single ACHE gene, and the structural diversity in the gene products arises from alternative mRNA splicing, and post-translational associations of catalytic and structural subunits. The major form of acetylcholinesterase found in brain, muscle and other tissues is the hydrophilic species, which forms disulfide-linked oligomers with collagenous, or lipid-containing structural subunits. The other, alternatively spliced form, expressed primarily in the erythroid tissues, differs at the C-terminal end, and contains a cleavable hydrophobic peptide with a GPI-anchor site. It associates with the membranes through the phosphoinositide (PI) moieties added post-translationally. [provided by RefSeq, Jul 2008] (NCBI Entrez Gene Database, 43)
Link: https://www.disgenet.org/browser/0/1/0/C0234238
